Organism: Homo sapiens
Source: Harmonizome dataset Heiser et al., PNAS, 2011 Cell Line Gene Expression Profiles
Set type: cell line
Association: gene-cell line associations by differential expression of gene across cell lines
Measurement: gene expression by microarray

High expression (1277):
PPHLN1, CTAGE6, OR56A3, BRD9, IGKC, ZXDB, CEP72, CLPTM1L, EXOC3, FAM9C, ZNF346, TRIM41, PECAM1, CLTRN, CES1, TRIP13, IGHE, FEM1C, TICAM2, UIMC1, CNOT6, STAT4, ABCG2, CWC15, ATG12,
NDUFS6, KLK6, ANKRD49, OXR1, SNX30, PUS7L, TWF1, PTPRH, YAP1, DCUN1D5, RCL1, CDK9, PJA1, IRAK4, TXK, SLC47A2, NSD1, TGM2, MED30, RIT1, MAD1L1, SNX8, TJP2, ZNF559, PRRG1,
PLPP6, ZXDA, EIF3B, UGT1A1, TRIM34, DYRK1A, GLYATL2, MRE11, ZNF266, BRD10, DEFB116, RANBP6, MRPL36, TAF7L, ELOVL6, MAPK1, MYEOV, MRM2, MED15, EIF3H, CYP8B1, ERMP1, TXNRD1, ZDHHC11, SNAPC3,
PUM3, SLC22A20P, PADI3, MAPK9, COMMD10, UHRF2, ETFB, MGAT1, PGGT1B, ORMDL3, ZCRB1, HLA-DOB, DHRS9, BMP3, PDHX, OR7E19P, CRKL, HDAC9, MED6, SPCS3, CDC37L1, TRIM52, GULP1, NUP37, NUDT1,
SMPX, CTSZ, GAD1, LMAN2, SYTL4, MTA2, NSFL1C, MRPL39, HOXA2, STARD3, GALC, NMI, GCLC, H2AC25, PKNOX1, TMEM51, OIP5, BIRC2, ZNF699, TDRD9, IL1RAPL1, CXCL11, ALOX5, H2BC26, OR6C1,
IRF8, PDHA2, RAB8A, METTL1, KRT15, HERC5, INHBC, UBE2G2, PFN3, SLC17A3, OR4N2, LIPG, INTS8, IL17A, STEAP4, BACH1, CYP4F11, MAN2A1, RELN, HTR1D, PSIP1, PELI2, ANLN, NFIB, LRG1,
TBPL1, TRIM44, MUC20, EXT1, AP3S1, ACE2, CLCN4, MYO1B, TJP1, IL7R, TMEM123, PDE5A, MPDZ, SYK, PRICKLE1, CYP26A1, ATF3, OR2AP1, FCRL1, HNRNPA2B1, PSMB9, FBXW10B, VLDLR, CAT, RACGAP1,
TPPP, HOXA9, RP2, TSEN34, CEMIP2, ZNF530, SLC1A3, TRIM31, KRI1, YTHDC1, F2RL1, ZFAND5, GRB7, RPS6KA3, CLDND2, ATP5PF, RAD23B, THAP7, THSD7A, TCAP, AURKA, UTP3, RAD21, MYBL2, KBTBD2,
ZNF551, TRAF6, WRNIP1, EHD1, LEMD1, OR2M7, VNN1, RACK1, FBXW10, TDRD7, TCHHL1, CASP10, SRP19, TOP3B, HERPUD2, JAK2, FPGS, PSMD14, VN1R5, EML5, PSMB10, AKR1B10, CFI, YAF2, MYADM,
RSAD2, CCL24, TNS3, CCND1, LIPK, CD99, GABPA, OR6C68, SAMD12, GPM6A, IFIT2, BEX5, OSTF1, ZNF211, PMAIP1, ARL14, TMEM33, IGLV5-52, RNASE7, IGLV7-46, CHMP2B, CD300E, CASP7, NOD1, PGM2L1,
RCC1, GPRC5B, IL1RAPL2, ABTB3, AFAP1, DTX4, MAP2K3, CEP57, HMGB3, LIPA, IFIT3, ALKBH3, CD274, TRIM60, ATP5F1E, IL22RA2, DAZAP2, ALDH1A3, OPN3, TRIM21, USP16, HMGN3, CAPN1, IRF1, CCDC83,
SRPX2, LONRF3, PDCD1LG2, STK39, YTHDC2, ADAM21, SAMD9, CCDC89, CDK4, FAM111A, TAX1BP1, ADAM10, TGIF1, TRIM7, P2RY14, RAP2B, TAAR8, INSL4, ULBP2, WT1, SKAP2, NEIL3, PPM1F, DDTL, LDOC1,
RHBDL2, GABRE, PRELID3B, GRK6, TLR4, CNGA1, HOXA3, PROX2, H2AC21, PTPRR, CALB2, ABHD3, CTSS, PSMG3, KLK5, CCNYL1, LGALS9, GPR83, KCTD5, TACC3, PIWIL4, LTO1, COMMD9, CPA4, FAM32A,
ITPA, NTN4, GLP2R, INCENP, ITGA2, OR4K13, ZDHHC5, OTUB2, ATP13A3, RAET1L, EML4, LY9, AMMECR1, TIGD2, PTGER1, TRIM49, SHCBP1, LIMA1, CFH, ACSL5, OASL, ANKRD10, OR10J1, IFI27, PPIL2,
CREM, IFNA4, CP, LANCL3, KRTAP15-1, IGFBP3, CCT8, PTTG1IP, FAM9A, TAAR1, PLOD2, SPIN1, SH3TC2, CHEK2, HERC6, SMOX, EXT2, VPREB3, KRT8P12, RARRES1, OR7C2, SLC20A2, MEIG1, PLCXD3, ITGB2,
ZNF177, SCPEP1, ZNF416, EIF3E, NUP98, PURB, PITPNB, LSS, PLAUR, STK35, OR13C9, ITGB1BP2, RTF1, TANC1, TREML4, TLR10, CD22, SCML1, LEAP2, RASGRP3, MOSPD1, CDR2, CLDN8, ZNF292, FST,
DDT, SIRPB2, MRPL32, SRR, SNRPB, AP3M2, MTMR2, BACH2, ACHE, LTBP3, RALB, TMEM126B, FNBP1, PRPF3, HTR2B, PLAAT4, IFITM2, FHL2, HOXC13, OR2M1P, MRPL48, DDX25, CXADR, EFCAB5, ZNF200,
SYTL2, SPA17, GPR42, COL12A1, FUBP1, KLHL5, DEFB1, CASP4, TDRD1, ZNF787, MEIS2, CCDC54, CD177, PTAFR, PICALM, GINS4, FZD5, NF1, LARP4, UPP1, TSPAN6, MAP3K9, HPR, MKNK1, SPINK9,
OPN1LW, PMCHL1, LRP12, SIPA1L1, STAT1, CDC14B, TRIM16L, VAV1, BTG3, JRKL, SAMD9L, ZNF586, EPC2, RPA4, ELOA, RPA3, PPP2R1A, STX3, MXD3, PALS1, PSMD11, MBP, PADI1, KY, RAB22A,
ICAM1, SPTLC1, SLC35C1, PRKG2, DUSP10, RGS21, RFPL4B, TIMM10, NEK6, OR52E2, CYP4F3, LIN54, SEPTIN7, SUMO3, CSNK2A2, OR8H1, MYLK2, TMEM65, ABHD4, HMGN1, NPC2, SNAP29, AP3D1, ZNF776, RPL39L,
CLOCK, ZNF480, MTHFR, APOBEC3B, CDKN2B, ZC3HAV1, GBP6, SON, OR2M3, COTL1, MUC3A, CENPN, PFDN6, CTSC, CDKN3, LYN, TUBA1C, TMEM156, KIF4B, SLFN5, KLHL30, SPEN, TMPO, SPAG5, APOL4,
TNFRSF11A, REN, TCP10L, SPC25, FAHD2B, POU2F1, OR2T4, KCNS3, CTNND1, DDX3X, GPX2, CMTM6, CLEC9A, RDH11, USP24, RBMS1, OR2A7, CRYGA, PRPF31, ZNG1A, YWHAH, SUSD1, MALL, PRDM7, AAK1,
PRELID1, PTCH1, SLC37A1, GIMAP7, PBOV1, CDS1, RAC1, PYHIN1, PLRG1, MARCHF1, OR51H1, SPINK2, FAHD2A, NIBAN2, AMOTL1, NCKAP1, TINAGL1, PRR9, PSMA2, CXCL10, STAC, ASB6, FIGN, FRK, OLFM3,
RSPH14, PSMA3, CYP2S1, STIP1, TMEM38B, H2AC20, ENDOD1, LYG2, ATP7A, ARHGAP5, SEPTIN14, SMS, H2AZ2, HS3ST1, DIAPH3, TNFAIP1, GFOD1, MIP, ANKRD13A, TOR1B, CAMTA1, GBP1, CDH5, GRAMD2A, KRT18,
TUBA4B, CYP26B1, IGLV7-43, PCNA, ZSWIM6, WDR44, DEFB114, NEUROG3, XKRYP7, TMEM38A, TAPBP, PRSS22, OR8H3, NEUROG1, ST8SIA3, POLD2, RASSF3, PIGA, TMPRSS4, MCM3AP, PDCL, LAPTM4B, APOBEC3A, GINS3, CLDN16,
FCF1, SERPINB4, CBLB, NT5C2, SPIB, TACSTD2, UGT2A3, COX7B2, METAP1, SLCO3A1, TIMM8B, S100A8, PIP4K2C, TAF1L, CHST12, CHORDC1, YWHAB, SP3, RTP4, DMBT1, CBX3, NEDD9, KLHDC4, PTBP1, HYDIN,
HSD3B1, HK3, IFNAR2, G3BP2, CLEC4C, ASS1, EYA2, ZNG1E, IKZF3, NUBPL, BZW2, HAT1, TMEM165, MAML2, RAG1, CST6, GPR39, OTUD7B, TMOD1, PRDX1, ACOT9, MAP2K1, SH3KBP1, INHBA, VAPB,
OR2A25, KLK7, ZDHHC13, HNRNPR, MKI67, DIO3, IFIT1, H3C14, CCDC102A, ZNF547, ZBTB33, GRAMD1B, DNAJB11, USP10, BTBD7, ARPC5L, CD276, SRGAP2, SCRN1, PKIB, ANP32B, PIM1, DIP2A, REXO2, GRPEL1,
MTAP, ULBP3, IFNAR1, CDC42, SMAD2, TMC5, DONSON, TNFAIP2, KRTAP23-1, LAMP2, ADGRG7, LMNB1, FAM76B, COMMD8, DCP2, PJA2, MYPN, SLAMF7, PTGES3, NSUN7, G6PD, SNX12, TRIB1, ERBB2, IFI44,
PTGES, FXYD5, FAM3C, PCF11, FASTKD4, CSTF2, LRP8, TMEM41B, LUZP1, SIRPG, TXNDC2, ZSWIM4, HTATIP2, JPH2, SEC61G, NAP1L4, NUDT5, TAP2, CDY1B, HMGCS1, SMARCA2, ALPG, CENPI, F3, CHID1,
CASP6, IQCF2, NR5A2, CNPY1, CTNNAL1, CASP12, ZNFX1, RND3, ALG10, H2BC9, TMEM131L, H2BC11, POLR3C, GAS2L3, LSM5, ADGRG2, PLEKHA8, POLDIP2, RIF1, COL13A1, ADM, ALPP, GALNT1, SPACA5B, PIN4,
OR8K1, CAMK2G, ERFE, VRK1, ARRDC5, IFIH1, NPVF, RGS20, WNT9A, IGLV3-12, SLC35A2, NCOA7, VPS26A, GPRC6A, ATP10B, RAB32, EIF1AX, CCR1, MAP2K4, RAB9A, PAPSS2, RALA, NR2C1, ZNF532, EXPH5,
EPHA2, NUDCD3, ETV1, SDCBP2, GPR135, BRWD1, GOLGA7, SLC1A1, NAT8, NUSAP1, HS3ST3B1, BCL2A1, SDCBP, NR2F1, EPHB2, LRRC52, PCSK5, TAF1, DHRSX, KRTAP10-8, KIR3DX1, MARK2, KCNK16, AUH, APOA2,
NECAP2, FANCC, FGB, HNRNPC, FKBP1A, ME1, EIF2S3, IFITM3, TNFSF9, LYPD1, WDR4, IL15RA, ST14, NCOA3, CENPB, PIP4K2A, SLC6A16, CENPE, OR2L3, CCNA2, INTS1, SPAG1, WDR1, DHRS3, SF1,
HIBADH, CKAP2L, TMEM86B, CCDC93, PLSCR1, STING1, TRAFD1, ZNF319, GSR, CWF19L2, IFI44L, GAS7, ITGB7, SERPINB3, BTBD2, TTC7A, SPP1, SH2D4B, OAS3, YKT6, SLC35F3, DNAH1, LSR, NOS3, RRM1,
FABP1, STX16, ISG15, RIPK2, RAB21, WASHC4, CNTF, NUP54, PRG2, VAMP3, TNNC2, TMEM41A, APOL1, E2F8, TIMP2, TLR6, FNTA, CDC42EP2, DDX56, PPP3R1, DSC2, PCDH7, ZNF134, SPIN4, TRAF3,
IFITM1, CCDC50, SUPT16H, NSMCE2, HMGB2, JCHAIN, SNAPC1, GANAB, NXT2, PARP14, TRIM14, IL15, HSDL2, FMO9P, SLC9A7, TAF12, CXCL16, SRXN1, ERRFI1, APOL6, POLB, OTUD1, GABPAP1, ACVR1, WSB1,
KRT7, OSBPL3, RBMX, HCCS, LMNA, LARP7, SLC31A2, SPANXN2, KCTD10, MID1, WFDC3, ZNG1C, TNP2, EED, OR2V2, PARP9, NKRF, CEP295, ARL5A, ANKRD13C, UBQLN1, RFPL4A, DMRTB1, PTPN11, FUNDC1,
CSF2, KIFC1, FUBP3, CD86, DEFB107A, LCE2D, PHACTR2, VPS37B, FGF1, RNF133, GNAQ, SLC16A2, RBM12B, DIAPH2, CD44, DDX18, CYCS, BLZF1, GLA, OSGIN1, MBNL3, CRYBB2, ATP11C, BTNL3, PKD2,
KSR1, CCDC82, OR10T2, RGS6, GTF3C3, GCLM, CYP4F12, HDHD3, PRAMEF19, ITIH4, INTS5, UXS1, CCDC112, MED17, KLHL7, KHDRBS1, UBE2L3, ETV4, SLBP, IDH1, SET, TBC1D23, ZNF80, SGPP1, CDCA5,
DYNC1I2, AHR, NBPF7P, SLC2A11, ME2, LIFR, MST1R, SERPINB6, GNAO1, VRK2, PABIR3, RBMS2, DYNLT1, CUL5, PSG2, USP9X, OR5H6, IL10, B4GALT1, GNE, SRRM1, STK17B, SGMS2, ERO1A, SMC5,
TENT4B, CFHR1, SLC36A3, LTA, MAPRE1, CXCL9, IRAK2, CDCA8, SLC46A1, TRIM28, TAC4, FGD6, EIF4G2, HOOK3, S100A5, PGM1, DEFB131A, TIAM1, MGAT5B, DAPP1, UBOX5, SSBP3, SUV39H1, POLR1F, STK17A,
CUL2, CD160, NUP35, RBBP7, ISCA2, ETV3, PRPF40A, ATP11B, TTC24, SHB, CDC25B, UBE2E3, SMCP, BUB1, OR4M1, POLR3B, GORASP2, BIN1, PDLIM1, SLC12A7, TNFRSF17, MTHFD1, TEC, PLAC8, OR6C4,
TKT, SLC9A6, THAP1, ZNF304, TLK1, IL24, ELF3, KIF2C, GCSH, PCNT, MED26, IFIT5, ZNF23, CRYZL1, DKK1, SENP2, PREP, PAK6, OPHN1, TUBA1B, MORF4L2, EPB41L4B, NFYB, ZRSR2P1, HPSE,
RASEF, TROAP, DAGLB, TTF1, GATA6, ADGRF1, IRX2, UNC13D, GAGE10, PLCG2, CPSF2, P3H2, VPS41, FMNL2, RAB30, HTR1E, ANKRD2, GTF3C5, ANKRD13C-DT, TAAR2, PSMB7, RGS8, TGFB2, PLPP3, YWHAE,
ATAD2, OR4K2, NUP93, SP140, CTRL, SLC35E1, NEDD1, FAIM, PSMA1, NPAS2, IWS1, COQ3, PLCXD2, HABP4, RRM2, UBE2C, VDAC3, HUS1B, NOL8, KCNA1, CCNF, HP1BP3, YWHAQ, STX5, CDC20,
KARS1, TRIM38, PVR, DCLK3, CLDN1, SPTY2D1, A4GNT, POLA2, BCL10, MRPS17, BMP2K, YWHAZ, RFWD3, PKP4, SPTAN1, PSME2, CFHR2, PRPS1, AOAH, DGKH, LACTB, REC8, MET, PLK1, GLIPR1L2,
OGDH, DYNC1H1, YIPF6, PRMT3, TXN, ARL6IP6, CLEC5A, HIF1A, MED27, SBNO1, TEAD1, FAM107B, DPY19L1, PABPC3, ABCB11, RAB14, DERL1, CHERP, LMNB2, UBE2S, TOX4, SRGAP1, PIK3CA, CATSPER1, NKX3-1,
TM2D1, ARFIP1, OR2A5, H4C7, RBM25, B4GALT5, HOXC11, SDF2L1, INPP4A, ADRA1D, TOR1A, ZNRD2, DPY19L4, PPID, MYF6, SLC44A1, TK2, OSGEP, THAP12, ETV5, CPA1, OSMR, ACTB, LASP1, TCEAL7,
EIF4G1, RNF187, RCN1, OGFOD1, TTK, SYT2, ELF4, PDGFC, DDX24, DSG2, SELL, PALMD, KIAA2013, CCL28, HEATR3, ADGRE5, SLC25A5, H2BC12L, ANKRD42, ZFX, OR4E2, PSMA8, ACTN1, TUT1, PIGR,
DICER1, POP5, B3GNT5, GTF3C4, MAT2A, SIX4, TRIM25, AZIN1, HSD17B12, CABP4, STBD1, KRT8, ERCC6L, CREBZF, SVIL, ARGFX, TNIK, ENOX2, ITGB6, MKRN3, ANXA1, PLD1, TAF3, SNW1, RPS6KA1,
SLC27A2, SMC2

Low expression (739):
ESD, RNF26, ANP32E, MAPDA, MAGED1, OGFRL1, SIVA1, CYC1, CPT1B, FANCF, MRGPRX1, ZBED4, ENTPD6, MAF1, GTF2F1, TUBGCP6, GPAA1, GFUS, LCMT2, HIRIP3, SH3BGRL, ALG12, SHARPIN, GGA1, DNAJC4,
SNX19, LRRC14, LRRCC1, VPS28, BORCS5, CBY2, RPAIN, PLSCR2, TSNARE1, NCAPH2, PCDHB1, GRINA, ABCB6, ZNF623, MANBAL, HBE1, ARSA, GAMT, FGFR1OP2, CRELD2, TAS2R13, RSAD1, IFT172, DNASE1L3, TUSC1,
ZNF7, PDK2, TRPC4AP, NNT, NUDT10, NRBP2, R3HDML, CAMTA2, CPNE1, ACO2, VN1R1, TXN2, ZNF596, L3MBTL2, NME4, ASB12, GPR84, ICOS, SEPTIN4, CYB5D1, ZNF426, ABHD14A, NDN, FBXO25, PARP16,
HEBP1, RUFY1, SCCPDH, CD72, OR4D6, ZNF250, EPB42, NPM3, SCRIB, GNPAT, ZC3H3, CRYGC, MIGA1, BIRC7, DLGAP4, FOXR2, CYB5R3, SNU13, GRAP2, OR52R1, CLPS, F9, SLC1A4, TSSK6, ZSCAN1,
SPEF2, AP4M1, CHST9, OTX2, TAS2R1, ZNF264, FIGLA, KCNJ6, ARL9, DSCR8, ART5, PPEF1, ZNF184, PRR14, TIGD5, MARF1, GC, NOX1, TIGD4, PPP1R16A, BDH1, KCTD13, STN1, NLRP12, BCHE,
H2BC18, ZNF707, MGMT, H2BC15, EFHC1, NDUFA6, CEP250, OPRL1, CD300LB, MAPK8IP3, RGS11, DOK4, MEOX2, SPACA4, ADCK5, APLN, MCF2, IPO8, ARRDC4, NPAS3, IL17RC, ANKRD54, ZNF287, SCAND1, GCM1,
PLCG1, WDR90, SLC38A12, OR5M3, OR5AR1, E2F5, TMEM120A, GZMK, MYEF2, RGMB, PUF60, AQP4, CD6, ZNF692, KIFC2, CMKLR1, LANCL1, PAGE4, SCO2, TRPC5, HDAC10, ZNF302, ZNF132, ZNF428, CACNB1,
ANKZF1, SLC18A3, ARV1, DNALI1, OR4D11, FAM135A, ZNF32, PYROXD1, LTBP4, H1-3, ERGIC1, OR5AU1, SOX12, DUOX2, CD40LG, RPS19BP1, NPFFR1, MTMR10, YJU2B, SV2B, RABIF, OR10A6, CREBL2, CCDC42, ZNF583,
BCL2L10, EDA2R, SLC6A5, MRPL34, CD320, CHGA, ADM2, MMAA, MAP1LC3A, DDX17, THAP3, GDAP1, FZD8, DGKA, MAPK12, RASL10B, VENTX, ZDHHC4, BRD8, HDLBP, PHOSPHO1, SBF1, TRAK1, EVL, ZFP2,
TFCP2, TM2D3, SLC30A8, P2RY12, CUL7, GBA2, H2BC3, FRMD4A, ZNF549, OR7A5, OR4P4, TMEM88, MXI1, MCAT, PATZ1, KLRC1, ZNF22, MAST1, RGS9BP, TRABD, PTPRG, ARMC2, SLCO1B1, TBC1D21, ZNF197,
PTK2, SLC30A5, RAD50, RPUSD3, APBB3, PYGB, ADA2, EXOSC4, PMM1, CHIC1, CD5, COMMD5, TMEM184B, YIPF3, ABCD2, ZHX3, FMNL1, OR11H4, CACNB2, XKR5, SERPINA7, DNAJB9, LRRC45, TNFSF14, KLRD1,
NEUROG2, DTX3, DCP1B, FBXO44, PCBP4, BAALC, CBLN4, ZNF490, EDEM2, TOP1MT, MPG, BTD, PARP3, RAMP2, SSTR2, SCP2, CRAT, ANXA6, MOGAT1, ABHD13, ULK3, MAN2A2, PLN, SRPK2, SLC68A1,
TGIF2, PAIP2, OR3A1, MDM4, PYCR3, TGM6, GALNT11, CHRAC1, MAP2K6, SYT3, CRNKL1, KLF13, CAPRIN2, IGFBP4, HPDL, RPS6KL1, NTHL1, ZNF512, ARMCX4, CBR1, KLHDC1, CAPN6, TULP2, TRIM68, PRUNE2,
MXD4, RBBP9, ANGEL2, SGF29, DPY19L3, P4HA3, PRNT, SLC33A2, PER1, ZNF517, CASD1, CBFA2T2, ZMYM2, GMPR, GNG11, RNF123, OR5D13, BRD1, IGLV10-54, PRRG3, DOCK4, TMEM71, ERGIC2, GRIA3, TM7SF3,
PCDHGA1, FZD1, OR5T3, CAPN11, EAPP, GPC5, ZBED3, MED21, ZKSCAN5, BCL7C, CSNK1E, OR1J1, PCYT1B, PGBD1, USPL1, NUP62CL, TCL1A, INSL6, LRIT1, LMO3, SERPINF1, DAB2IP, TMEM94, DYNC2I1, ANKRD13B,
BPGM, NDUFB10, AQP5, KBTBD4, DRC3, BARX2, PLA2R1, IL18R1, CBY1, IDI2, GDF10, OPLAH, USP2, DSG1, HSD17B4, OSCAR, IKZF5, PTMS, ANKRD9, MAPK11, ALKBH4, ZBTB25, ZNF536, SREBF2, MGRN1,
SPATA22, ZNF516, SKAP1, CFAP92, FAM50A, TBC1D9B, LCE1E, RANBP17, AVPR1A, ZNF16, DCDC2, GPR85, CCL23, SNUPN, TMEM121, ACTL7B, OR1J4, PARVB, PNRC1, MAP6, NFATC1, GLI4, FBXO2, FHIT, SLC35A4,
SALL2, NAGA, ZNF582, ZKSCAN1, PANK3, ZNF483, GALNT8, PAQR9, COCH, CDKN1B, ZNF679, FAM53C, PARD6A, RAPGEFL1, KLK3, SS18L1, TMUB1, ENOX1, MTMR4, GPRIN1, OR1C1, SERPINA9, OCEL1, OR2AE1, ADGRE3,
UAP1L1, OR7A10, RAB11FIP3, LARS1, CCL25, LIN7A, METTL9, ZNF205, ANKRD37, TSPAN33, SLITRK4, PREPL, GCAT, B3GNT1, FSCN2, ITM2A, DIXDC1, TRIM4, OSM, PEX10, RECQL4, GTPBP3, MORN3, DLC1, KCTD17,
CD4, PDE1A, DCTN4, ZNF501, WHRN, POU4F3, OR13C8, DUSP2, DEAF1, FBXO22, NXPH3, PLA2G6, P2RX7, TBC1D17, HAGHL, PAGE5, H1-1, FOXD3, LONP1, DYRK1B, PPP1R3C, AKAP5, SPATA9, KCTD4, CRYAB,
TBCE, TSPAN16, ZNF470, SDC2, KCNJ2, NPDC1, FRS3, LY6G5C, PLPP5, MAN2C1, LDHB, FBXO4, NDUFB8, TTLL1, ADAM11, SLC12A1, TNS2, TXNDC15, SEC24C, SEMA3C, CYP3A7, LOXL1, RO60, HMGCLL1, ZNF785,
SDCCAG8, OR4X2, CGNL1, SRGN, USP21, SLC24A4, ENPP7, SGK2, ZNF689, MYBPC1, LDB1, PHOX2A, PDK4, MAP3K12, MAGEF1, PDYN, CETN1, SMPD3, KLK4, BAAT, SALL1, SFRP5, GAS2L1, COPE, VPS37D,
SYT10, NEK5, AKAP9, LRRC36, TMEM105, DLGAP1, TTC28, SOX5, PANX2, COPS6, AEBP2, TMPRSS11B, ARG2, TAF6, HCFC1R1, RND2, TAS2R3, DENND3, DRC8, SERPINA10, DEFB118, FPR1, EIF4ENIF1, DERL3, ZNF160,
ATOX1, HAPLN1, CST2, YIF1A, ADCK2, ERG, SEPTIN5, G6PC3, ZNF232, PON3, TTYH2, IL13, SH3BP5L, ANKS1B, FBXL13, CRX, PHF20L1, PLPBP, RSBN1, RASAL1, MEPCE, PYCR2, OR7G3, PARD6G, DBH,
IL11RA, ABCA1, WNT2, OR4C3, POLG, NFATC4, TSC2, ADGRB2, PCDHB4, OR2F2, HSD17B7P2, GPR82, VASH1, NCDN, ACAD8, DLG4, RNF175, RBM24, IL2RG, CXCL5, PKIA, OR10G8, NUDT12, CASKIN1, SLC39A13,
SLC26A1, ATP10A, MNS1, AVPR2, KCNMA1, HARS2, ZNF768, CA8, MOSPD3, MSC, TNK2, TGFB3, RNF32, TAS2R9, APOC2, ZAR1, SGPP2, DCHS1, GPC6, MED16, RPS6KA6, OR4A15, NDST4, MAPK4, MYNN,
NEIL2, BASP1, IGFBP7, TRPS1, KIF12, HDAC3, SEC23B, EAF2, NLRP14, CCKBR, LRP6, SNRPN, LY6H, TMPRSS11D, RASGEF1A, PLEKHG6, PRDM5, ZNF764, ZNF233, SCGN, SEC14L3, ZNF572, MARVELD1, PCP4, STEAP2,
SLC39A5, FBXO33, SGSM3, OR4C6, TDO2, FGF2, SH2D1B, DNAJA4, PMPCB, LRRK1, CDH13, RET, NCALD, ARNT2, RHBDD3, KRTCAP3, MAP1A, THRSP, MRC2, RDM1, QPCT, RTL9, NETO1, NPR3, SLCO4C1,
NMNAT3, CHGB, RILP, SPAG4, CHRDL1, ZSCAN18, CACNG5, MDK, OR6C3, CCNA1, KBTBD11, ATP8B2, NID2, MARCHF6, MMP17, MLLT11, UMODL1, SLC9A2, SLFN12, RHOT2, ELF5, NLRP6, HDDC2, POLR3H, PALM,
TMTC1, GJA9, TCEAL9, RNF44, TLX1, PDZRN3, ATRNL1, SNCAIP, FAM124B, TFF3, TIMP3, DEGS2, CAVIN3, CPNE8

Set: HCC1954
